Organism: Homo sapiens
Source: ChEA3 tissue library, all tissues
Content: genes co-expressed with the factor in samples of this tissue

Co-expressed genes (300):
ABC7-481722F1.1, AKR1B10P1, MAGI2, GPR19, S100A5, SUCLG1, ZHX1, PFN1P3, CNOT7, CSRNP3, TM2D1, UBA6, TCF4, EPM2AIP1, ANK2, SLC60A2, MAP2, CCDC32, FNBP1L, CEP170, NRXN1, N4BP2, ZNF610, CEP97, UNC79,
CCNB1IP1, CCSER1, SATB2, DCX, ZBTB37, PPP2R3C, DDX25, ZSCAN30, NREP, KIDINS220, TTC3, SSBP2, APC, ZC3H6, ZNF292, NBEA, LRRTM4, TULP4, ZNF714, CLASP2, FSIP2, ZNF92, PRR13P2, RUFY3, ZNF527,
MLLT11, ASB3, RP11-62J1.3, CPLANE1, FGF9, MAPK10, PAK3, MBD5, KIAA0408, SOX11, RIC8B, MAGI1, NOS2P3, WSB1, ZNF124, FRK, C3orf70, DPYSL2, EPPIN, ZNF264, ZNF195, ZFP14, ZNF519, GRIN2B, SCAPER,
HSPE1P13, ZNF43, BLOC1S6, N4BP2L2, TUBA1A, PTPRD, MARCHF5, PHYHIPL, USP33, RP11-455G16.1, FGF13, RPAP2, KMT2E, ANKRD30BP2, FAT3, TEX35, AP000769.1, SOX4, ATF7IP, ZNF626, INTU, JAKMIP2, RO60, RBFOX2, MYT1L,
CXADR, CFAP69, ZNF382, PGAP1, RP11-646I6.3, FER, OLA1P3, DNM1P51, DIABLO, RSPRY1, AKAP9, RUNX1T1, LCOR, ADGRB3, RP11-153M7.3, ANKRD36, HTN1, MEF2C, LCORL, KANSL1L, GDAP1, ANKS1B, GSTA4, KLHL24, FAM228B,
PPFIA2, ROBO2, ODF2L, BSCL2, TNKS, TIGD1, AC008072.1, ZDHHC15, GNG2, PLXNA4, MTCL3, LINC02210, ZNF559-ZNF177, KCNH7, MIPOL1, HSF5, CRMP1, TIAM2, FRY, CADM1, CDKL5, PTBP2, RP11-33B1.1, PCLO, AP002962.1,
BEX4, MARCHF6, MAP1B, CD200, PPIP5K2, FAXC, WNK3, ANKRD12, SPATA6L, VPS8, ALG9, EPHA5, FAM171B, NOL4, INIP, AMZ2, EPHA3, PGBD2, XKR4, RALGAPA1, PPP1R9A, C18orf32, CHL1, TRIM2, MTMR9,
ASXL3, DYNAP, CCDC90B, ZNF460, TMEM182, SUCLG2P4, AP000619.5, ZNF543, PXYLP1, SLC44A5, RALGPS1, ZBTB8B, ZNF555, BAZ2B, AP006285.1, AP006285.2, CEP290, GPHN, DSCAM, POU5F2, PFN1P8, ORC4, ATL1, PDE6A, ZBTB41,
CADPS, RNF180, PKD1L2, AC007394.3, SRD5A1, KLHL7, TMEM105, PCCA, PCM1, ZNF675, RP1-76C18.1, MORN4, AGO3, NRXN3, AKR1B15, LIN7C, ALG11, KLHL9, EPHA4, SUGT1, FBXL2, UNC80, CFL1P1, ASTN2, ATP9B,
REV3L, ATAT1, EPB41L4A, ZNF793, RNFT2, RP4-566D2.1, TBC1D32, C12orf76, KCNV1, ZDBF2, TRIM49B, KIAA1328, BEX1, ZNF670-ZNF695, XPR1, ZNF542P, TBCK, RP3-403A15.5, STMN1, HMBOX1, PDXDC2P, ZNF322, ATP6V1A, ZNF483, NOVA1,
TP53BP1, WDR47, ARHGAP28, SKP1, ZNF470, TBC1D12, ZNF397, KIFAP3, ZNF37A, GRM7, RP11-536C10.3, MAGI3, RGPD5, ZNF644, PIAS2, AKT3, FSD1L, KIF3A, CEP112, GPR137C, PCDHA4, LHFPL5, SRP9, FOXL2NB, MRFAP1L1,
DPYSL5, LNPK, ZNF568, LDHAL6CP, PTCHD1, NXNL2, SCN3A, ZNF471, ATRX, ARHGAP5, SNX13, MYEF2, GRIA2, DRAXIN, SNAPC3, ZNF254, HADHAP1, SCHIP1, OR11A1, LTN1, STOX1, VPS13C, SNX27, ZNF567, ZNF334

Transcription factor: ZNF91 (zinc finger protein 91)
